ZNF764 (zinc finger protein 764)
Homo sapiens, ChEA3 tissue library, endocrine glands

Content: genes co-expressed with the factor in samples of this tissue

Co-expressed genes (300):
HMGB1P10, TUBA4B, RP11-193H5.7, ZDHHC19, FUNDC2P2, C2orf78, RP11-361M4.1, RP11-455B2.9, IGLV3-15, CFC1B, NLRP2B, CFC1, THA1P, ADRA1D, BCL2L12, RP11-546B8.1, HOXC4, AC005722.4, SPDYE12, HNRNPA1P26, PCDHGA3, SPRN, DHRS4L1, RPL7P8, RPL7AP26,
RPL36P18, GABRG2, VRTN, MTHFD1P1, TBC1D25, OR5BK1P, RASA4CP, PHF7, MTCO1P15, RPSAP11, CCNB3, RPL3P5, HSPD1P2, MTND4P26, SERBP1P5, LRRIQ3, MTCO1P18, CENPP, NOS2P3, PABPC1L2A, FABP7, SPDYE3, AC007318.5, FRG1JP, RASA4DP,
AP000344.4, EIF3FP3, RP11-174O3.1, MTCO1P42, UQCC4, CELA2B, MYL12AP1, ADORA2A, E2F6, H3C9P, SPDYE11, PNOC, TRPM1, HSD17B8, TK1, TRIM21, RPS10P2, SIAH3, RASIP1, OSR1, SPDYE15, MTND1P15, TBX18, TIMM10, AC009133.22,
B3GNT6, TTLL6, CLCN3P1, RP11-864N7.2, ZNF671, COL9A1, LRWD1, TREX2, MRM3, USP2, SAYSD1, SNTG2, STOML2, CEP15, XKRX, NLRP11, ABCC2, PTMAP5, TMPRSS11BNL, STKLD1, BPI, PNMA8B, PLA2G4B, CIDECP1, AGAP14P,
C1QTNF4, CFAP107, PRXL2B, CCDC60, PSMC3IP, MTPAP, ARGFXP2, CHRM5, BTF3P2, MTND4P16, GUSBP5, RP11-1023L17.2, CSPG4P13, PZP2P, PIGY, PABPC1P11, AC000089.3, KIAA1958, AC073264.10, TSPYL3, ORC3, RP11-500M8.7, SHLD1, IARS2P1, FBXO31,
MRPL2, PDZD4, POLR2L, MED31, HOXD8, CENPV, HAUS8, TNIP3, FLYWCH2, RPL7P32, MRPL11, RFNG, ZNF667, RP11-648O15.1, GDF5-AS1, DCTN6, POLR3C, PCDHGB8P, PCED1A, RP11-69M1.4, RPL3P1, NKAPD1, PIGX, SIRT5, GOLGA7B,
SLC13A3, PTGER1, GNG5, SDSL, CHTF8P1, HSBP1L1, PPIAP29, HRH4, MRPS18B, MZF1, B3GAT3, MUC2, UQCRHL, AC006011.4, SPRYD4, NFYB, SS18L2, ZDHHC24, RPL7P50, SSR2, NPR2, TXK, PCIF1, MEFV, VPS33A,
ZFP1, NAA16, URGCP-MRPS24, RNF125, PHF21B, SEC63P1, RPS16P9, ANKRD62, DLGAP3, TSGA13, HAUS4, CHID1, HDAC11, ZNF277, SLC25A41, SMG1P7, SPACA7, WDR70, RPSAP15, NUDT6, HNRNPA1P40, DNPH1, ZFP37, SDR42E2, NT5M,
RANP6, RNASEH2C, SHC4, MSANTD1, MRPS11, TBC1D20, PCDHB16, ZNF215, CATSPER2P1, BARX2, ZNF280C, RP11-226E21.4, CTD-3035D6.1, UFSP2, ZCCHC10, VIPAS39, STAMBP, NIP7, POC5, TOR1A, RUMY3, PPP1R14A, NSUN5P2, TMEM52B, SNRNP27,
HTR7, SLC7A9, PSMB9, FLG2, RP11-69L16.5, RP11-193H5.8, RPL7AP34, JAM2, ZNF641, AC073065.3, PRDX3P2, WNT4, SMUG1, C1orf167, UPK1B, MRPL22, RPS18P12, MED10, DHRS4L2, DUS3L, GRK4, TWNK, DNAH10OS, RP11-208P4.1, RP11-234B24.6,
RBM38, BCL3, FNBP1P1, PAF1, STRA13, UROD, GLRX3, AL354828.1, CTC-232H10.1, CTD-2616J11.11, MTG1, CYP4F62P, TUSC2, AC074019.2, CABP4, DNASE1L3, GYG1, PPP2R3B, MTND4P35, VKORC1L1, WDR13, RP1-40G4P.1, KCNRG, PTMAP4, CSMD3,
BOLL, CEP135, OAF, MTCO2P12, ELOCP33, PGBD4, C6orf163, RP11-209M4.1, SPRYD7, ASL, SULT1C4, FRG1HP, ARMCX7P, MCRIP2, EEF1A1P3, MRPL55, POU5F1, MDH2, NOM1, TIMM29, RP11-461G12.2, AKT1S1, RPAP1, MINDY3, TMEM154
